Organism: Homo sapiens
Source: Harmonizome dataset Pathway Commons Protein-Protein Interactions
Set type: interacting protein
Association: protein-protein associations from low-throughput or high-throughput protein-protein interaction data
Measurement: association by data aggregation

Genes (128):
ADRA1B, AGA, AHSG, ALB, AMPD3, AP1M1, AP4E1, APOA1, APOA2, APOA4, APOC1, APOC2, APOC3, APOE, ATM, CABLES1, CACNA1I, CAMTA1, CDC45, CDCP1, CEP44, CFB, CFD, CFH, CHKB,
CLCA2, CNOT1, CRB1, CROT, CST3, DCD, DDB1, DERL1, DGKG, DICER1, DMD, EXOC6, F2, F7, FGA, FN1, GABBR1, GARIN5B, GCN1, GFAP, GJC2, GRAP2, GSN, HP, HPX,
IGDCC4, IGHG1, IGHG2, IGKC, ITGA2, ITGB5, ITIH1, JARID2, KCNMA1, KIAA0232, KLK3, KRT1, KRT10, KRT13, KRT14, KRT16, KRT5, KRT6A, KRT6B, KRT9, LAT, LDB3, MIA2, MYL4, MYLK3,
NCOA3, NLRC4, NPHS1, NR2E3, NRF1, OBSL1, OR2T6, OR3A2, OR8D2, PALB2, PCDH1, PCED1B, PDE4B, PDZRN4, PEG3, PF4V1, PHC3, PLA2G4F, PLAG1, PPBP, PRSS3, QTRT2, RANBP2, RANBP3, RESF1,
RLF, RYR2, SACS, SCAF1, SCN5A, SERPING1, SETX, SGO2, SH3BP5, SLA2, SLC1A5, SLC25A13, SLC9A8, SORBS3, SPAST, SPATA31A7, ST13, THRAP3, TIAM1, TLN2, TRAPPC11, TSC22D1, TTN, TTPAL, TTR,
YY1, ZNF292, ZNF446

Gene list: ZNF232
zinc finger protein 232.  (NCBI Entrez Gene Database, 7775)
Link: http://www.ncbi.nlm.nih.gov/gene/7775
